PFOCR Pathway Figure Associations 2024
Organism: Homo sapiens
Source: Harmonizome
Sets of genes/proteins extracted from pathway figures in research publications using optical character recognition, updated for 2024

CBL, CBLB, HMGA2, NGF, NLRP3, SMAD2 (PMC11361850__F6; Mechanism by which mesenchymal stem cells-derived exosomes (MSCs-Exos) promotes axonal growth and neuronal regeneration (Pathway Figure Optical Character Recognition, ))
EZH2, LTA, MTOR, MYD88, NLRP3, STAT4 (PMC11276060__F3; LncRNAs in autophagy, apoptosis response, and inflammation of cells to bacterial invasion (Pathway Figure Optical Character Recognition, ))
HLA-F, MADD, PYCARD, SAA1 (PMC2679302__F2; Network contains downregulated genes and identified around NFKB gene (Pathway Figure Optical Character Recognition, ))
CTNNB1, FZD3, ITCH, SOX4, SRXN1 (PMC10995981__F2; CircRNAs play a pivotal role in the advancement of esophageal cancer by modulating the Wnt pathway through diverse mechanisms (Pathway Figure Optical Character Recognition, ))
MDM2, PTEN (PMC2634840__F1; Qualitative network showing mutual antagonism between AKT and p53 (Pathway Figure Optical Character Recognition, ))
AKT1, AKT2, INS, PDK1, PTEN, SGK1 (PMC2630471__F5; DAF-2 Insulin-like Signaling Pathway Independently Regulates Aging and Immunity (Pathway Figure Optical Character Recognition, ))
DBI, LAMP2, MYC, POLR2A, TCEA2 (PMC1479345__F7; Pathway analysis (Pathway Figure Optical Character Recognition, ))
PDGFA, PDGFRA, SHH, SMO, VANGL2 (PMC2694804__F2; Summary of the pathways transduced by the primary cilium (Pathway Figure Optical Character Recognition, ))
CCKAR, JAK2, RHOA, SRC (PMC3228973__F4; Proposed signal transduction pathways in nodose ganglia following receptor activation with leptin and cholecystokinin-8 (CCK-8) (Pathway Figure Optical Character Recognition, ))
EGF, EGFR, GRB2 (PMC3215775__F1; Molecular mechanisms through the Epidermal Growth Factor Receptor pathway (Pathway Figure Optical Character Recognition, ))
GPX4, GSDMD, SIRT1, SLC3A2, SLC7A11 (PMC11008418__F8; Silent information regulator sirtuin 1 ameliorates acute liver failure via the p53/glutathione peroxidase 4/gasdermin D axis (Pathway Figure Optical Character Recognition, ))
GDNF, LYN, RET, SRC (PMC2491722__F4; Gdnf signaling pathways within the mammalian spermatogonial stem cell niche (Pathway Figure Optical Character Recognition, ))
AR, TAB1, TAB2 (PMC2913986__F6; Gene Chip analysis reveal SOX11-induced regulation of Rb-E2F and TGFB signaling pathways (Pathway Figure Optical Character Recognition, ))
CYP2C19, CYP2C9, CYP3A4 (PMC10609929__F2; Modeled DDIs for phenytoin (Pathway Figure Optical Character Recognition, ))
ATG5, HMGB1, PTEN, SKIL (PMC10750275__F7; YAP Signaling in Regulation of Programmed Cell Death and Drug Resistance in Cancer (Pathway Figure Optical Character Recognition, ))
BAD, BAX, BID, FADD, XIAP (PMC11019012__F2; Natural products targeting autophagy and apoptosis in NSCLC: a novel therapeutic strategy (Pathway Figure Optical Character Recognition, ))
APC, CD28, GATA3, IL4, IL4R, STAT6 (PMC2819754__F2; Transcriptional regulation of the differentiation of Th2 cells (Pathway Figure Optical Character Recognition, ))
CIT, MAL, RPIA, SUCO (PMC3080795__F2; Scheme for CCM including main pathways - glycolysis/gluconeogenesis, penthaphosphate pathway, citrate cycle, overflow pathway (Pathway Figure Optical Character Recognition, ))
ATR, ATRIP, TIMELESS, TIPIN, TOPBP1 (PMC1899931__F8; Theoretical model depicting potential interactions in the intra-S checkpoint signaling pathway (Pathway Figure Optical Character Recognition, ))
HSPB1, MAP2K3, MAP3K5, MAPKAPK2, PAK2, SRC (PMC10996061__F2; Impact of amotosalen/UVA treatment on phosphoproteome signaling and platelet pathways (Pathway Figure Optical Character Recognition, ))
RELA, RIPK1, TRADD, TRAF2 (PMC11053566__F10; Proposed mechanisms of action of eudesmane-type sesquiterpene lactones on the TNF-Alpha-induced NFKB signaling pathway (Pathway Figure Optical Character Recognition, ))
CD74, CXCR4, HMGB1, MIF, TLR4 (PMC10217556__F1; Urothelial Oxidative Stress and ERK Activation Mediate HMGB1-Induced Bladder Pain (Pathway Figure Optical Character Recognition, ))
ANGPTL4, APOB, CYP7A1, INSR, PPARA, TG (PMC10987773__F4; Hepatic lipid metabolic pathway during pregnancy (Pathway Figure Optical Character Recognition, ))
DDC, EGFR, FOS, MSN (PMC3226689__F7; Hole-in-One Mutant Phenotypes Link EGFR/ERK Signaling to Epithelial Tissue Repair in Drosophila (Pathway Figure Optical Character Recognition, ))
CCND1, EGFR, IGF1R, PDGFRA, PDK1, STAT3 (PMC11012558__F6; RTK pathways (Pathway Figure Optical Character Recognition, ))
GCLC, GPX4, GSS, SLC7A11 (PMC10472888__F3; GPX4 in cell death, autophagy, and disease (Pathway Figure Optical Character Recognition, ))
GRB2, MTOR, PTEN, TSC2 (PMC2637898__F2; EGFR signaling pathways (Pathway Figure Optical Character Recognition, ))
MTOR, PDK1, PDK2, PI3 (PMC2789784__F2; Signaling pathway downstream of PI3K affect cell death and cell survival (Pathway Figure Optical Character Recognition, ))
MYD88, TBK1, TRAF6 (PMC2561291__F5; Signaling Flux Redistribution at Toll-Like Receptor Pathway Junctions (Pathway Figure Optical Character Recognition, ))
AMPH, BDNF, PDK1, PTEN, RAF1, RGS4 (PMC3120109__F4; Schematic illustrating that AMPH indirectly stimulates dopamine (DA), glutamate (glu) and BDNF (B) release and stimulation of D1 dopamine, glutamate, and TrkB receptors, respectively, in the striatum (Pathway Figure Optical Character Recognition, ))
